Relations of Homo sapiens HEYL in curated interaction databases, through Pathway Commons

HEYL interacts with APP (BioGRID) [PMID 21832049]; ARL10 (IntAct/BioGRID) [PMID 26186194, 28514442, 33961781]; ATF7IP (BIND/IntAct/HPRD) [PMID 15231748]; ATXN1 (IntAct/BioGRID) [PMID 23275563]; BANP (IntAct/BioGRID) [PMID 32296183]; CFTR (IntAct) [PMID 35156780]; FBXO45 (BioGRID) [PMID 26068074]; FNTA (IntAct/BioGRID) [PMID 26186194, 28514442, 33961781]; GRAP2 (BioGRID) [PMID 33961781]; HAND1 (BioGRID/HPRD) [PMID 10924525]; HAND2 (HPRD) [PMID 10924525]; HIPK3 (BIND/IntAct/BioGRID/HPRD) [PMID 15231748]; HSPA2 (BioGRID) [PMID 33961781]; HTT (IntAct/BioGRID) [PMID 23275563]; KRTAP6-2 (IntAct/BioGRID) [PMID 32296183]; LAPTM5 (BIND/IntAct/BioGRID/HPRD) [PMID 15231748]; MDFI (IntAct/BioGRID) [PMID 21516116, 25416956, 32296183]; PGGT1B (IntAct/BioGRID) [PMID 26186194, 28514442, 33961781]; PLEKHB2 (IntAct/BioGRID) [PMID 32296183]; PPP1CA (BIND/IntAct/BioGRID/HPRD) [PMID 15231748]; RBPMS (IntAct/BioGRID/HPRD) [PMID 16189514, 25416956]; RPGRIP1 (IntAct/BioGRID) [PMID 25416956]; SKIL (BIND/IntAct/BioGRID/HPRD) [PMID 15231748]; SMAD3 (BIND/IntAct/BioGRID/HPRD) [PMID 15231748]; SMAD7 (BIND/IntAct/BioGRID/HPRD) [PMID 15231748].
HEYL interacts with SMAD9 (BIND/IntAct/BioGRID/HPRD) [PMID 15231748]; SP8 (IntAct/BioGRID) [PMID 20211142]; TOP3B (BioGRID) [PMID 35748872]; ZNF512B (BIND/IntAct/BioGRID) [PMID 15231748].